Organism: Caenorhabditis elegans
Source: Gene Ontology annotations
Aspect: molecular function
Evidence codes: IBA biological aspect of ancestor; IDA direct assay; IEA electronic annotation

Genes annotated directly (1):
- upb-1: enables, IDA PMID:20840592; IEA; IBA

GO term: beta-ureidopropionase activity
Catalysis of the reaction: N-carbamoyl-beta-alanine + H2O = beta-alanine + CO2 + NH4+.
Identifier: GO:0003837
Parent terms: is a hydrolase activity, acting on carbon-nitrogen (but not peptide) bonds, in linear amides
